Set: MP_ASYMMETRIC_SNOUT
Species: Mus musculus
Database: MSigDB 2026.2.Mm, Mammalian Phenotype Ontology
Description: presence of a snout that lacks mirrored identity on either side of the median plane
Exact source: MP:0008862

Members (5):
- Hbs1l (Hbs1-like (S. cerevisiae))
- Gtf2ird1 (general transcription factor II I repeat domain-containing 1)
- Frem1 (Fras1 related extracellular matrix protein 1)
- Egfr (epidermal growth factor receptor)
- Satb2 (special AT-rich sequence binding protein 2)
